Organism: Homo sapiens
Source: Enrichr library Jensen DISEASES (part 1 of 4)
Set type: genes associated with a disease
Resource: http://diseases.jensenlab.org/

Genes (11306):
A1BG, A1CF, A2M, A2ML1, A4GNT, A8K854, AAAS, AACS, AADAC, AADACL2, AADACL3, AADACL4, AAGAB, AAK1, AAR2, AARS1, AARS2, AASDH, AASDHPPT, AASS, AATF, ABAT, ABCA1, ABCA10, ABCA12,
ABCA13, ABCA2, ABCA3, ABCA4, ABCA5, ABCA6, ABCA7, ABCA8, ABCA9, ABCB1, ABCB11, ABCB4, ABCB5, ABCB7, ABCB8, ABCB9, ABCC1, ABCC10, ABCC11, ABCC12, ABCC2, ABCC3, ABCC4, ABCC5, ABCC6,
ABCC8, ABCC9, ABCD1, ABCD2, ABCD3, ABCD4, ABCE1, ABCF1, ABCF3, ABCG1, ABCG2, ABCG4, ABCG5, ABCG8, ABHD12B, ABHD13, ABHD16B, ABHD17B, ABHD18, ABHD2, ABHD4, ABHD5, ABHD6, ABI2, ABI3,
ABI3BP, ABL1, ABL2, ABLIM1, ABLIM2, ABLIM3, ABR, ABRA, ABRAXAS1, ABRAXAS2, ABT1, ABTB1, ABTB2, ABTB3, ACAA1, ACAA2, ACACA, ACACB, ACAD10, ACAD11, ACAD8, ACAD9, ACADM, ACADSB, ACADVL,
ACAN, ACAP1, ACAP2, ACAP3, ACAT1, ACAT2, ACBD3, ACBD5, ACCS, ACCSL, ACE, ACE2, ACER1, ACHE, ACIN1, ACKR1, ACKR2, ACKR3, ACKR4, ACKR5, ACLY, ACMSD, ACO1, ACO2, ACOT11,
ACOT12, ACOT7, ACOX2, ACOX3, ACOXL, ACP1, ACP2, ACP3, ACP7, ACRBP, ACRV1, ACSBG1, ACSBG2, ACSF2, ACSF3, ACSL1, ACSL3, ACSL4, ACSL5, ACSL6, ACSM1, ACSM2A, ACSM2B, ACSM3, ACSM4,
ACSM5, ACSM6, ACSS1, ACSS2, ACSS3, ACTA1, ACTA2, ACTB, ACTBL2, ACTC1, ACTG1, ACTG2, ACTL6A, ACTL7A, ACTL7B, ACTL8, ACTL9, ACTN1, ACTN2, ACTN4, ACTR10, ACTR2, ACTR3, ACTR5, ACTR8,
ACTRT1, ACTRT2, ACTRT3, ACVR1, ACVR1B, ACVR1C, ACVR2A, ACVR2B, ACVRL1, ADA2, ADAD1, ADAD2, ADAM10, ADAM11, ADAM12, ADAM15, ADAM17, ADAM18, ADAM19, ADAM2, ADAM20, ADAM21, ADAM22, ADAM23, ADAM28,
ADAM29, ADAM30, ADAM32, ADAM33, ADAM7, ADAM9, ADAMTS1, ADAMTS10, ADAMTS12, ADAMTS13, ADAMTS15, ADAMTS16, ADAMTS17, ADAMTS18, ADAMTS2, ADAMTS20, ADAMTS3, ADAMTS4, ADAMTS5, ADAMTS6, ADAMTS7, ADAMTS8, ADAMTS9, ADAMTSL1, ADAMTSL3,
ADAMTSL4, ADAMTSL5, ADAP2, ADAR, ADARB1, ADARB2, ADAT1, ADCK1, ADCY1, ADCY10, ADCY2, ADCY3, ADCY4, ADCY5, ADCY6, ADCY7, ADCY8, ADCY9, ADCYAP1, ADCYAP1R1, ADD1, ADD2, ADD3, ADGB, ADGRA1,
ADGRA3, ADGRB2, ADGRB3, ADGRD1, ADGRE1, ADGRE2, ADGRE3, ADGRE5, ADGRF1, ADGRF2P, ADGRF3, ADGRF4, ADGRF5, ADGRG1, ADGRG2, ADGRG3, ADGRG4, ADGRG6, ADGRG7, ADGRL1, ADGRL2, ADGRL3, ADGRL4, ADGRV1, ADH1A,
ADH1B, ADH4, ADH6, ADHFE1, ADIPOR2, ADNP, ADNP2, ADORA1, ADORA2A, ADORA3, ADRA1A, ADRA1B, ADRA1D, ADRA2A, ADRA2B, ADRB2, ADSL, ADSS2, ADTRP, AEBP1, AFAP1, AFAP1L1, AFAP1L2, AFDN, AFF1,
AFF2, AFF3, AFF4, AFG1L, AFG2A, AFG3L2, AFM, AFMID, AFTPH, AGA, AGAP1, AGAP10P, AGAP2, AGAP3, AGAP6, AGBL1, AGBL2, AGBL4, AGBL5, AGFG1, AGFG2, AGGF1, AGK, AGL, AGMAT,
AGMO, AGO1, AGO2, AGO3, AGO4, AGPAT3, AGPAT4, AGPS, AGRN, AGT, AGTPBP1, AGTR1, AGTR2, AGXT2, AHCTF1, AHCY, AHCYL1, AHCYL2, AHDC1, AHI1, AHNAK, AHNAK2, AHR, AHRR, AHSA1,
AHSG, AICDA, AIFM1, AIFM2, AIFM3, AIM2, AIMP1, AIMP2, AIRE, AJAP1, AK4, AK5, AK7, AK8, AK9, AKAP1, AKAP11, AKAP12, AKAP13, AKAP17A, AKAP3, AKAP4, AKAP6, AKAP8, AKAP8L,
AKAP9, AKNA, AKNAD1, AKR1B1, AKR1B15, AKR1C4, AKR1D1, AKT1, AKT2, AKT3, ALAS1, ALAS2, ALB, ALCAM, ALDH16A1, ALDH18A1, ALDH1A1, ALDH1A2, ALDH1A3, ALDH1B1, ALDH1L1, ALDH1L2, ALDH2, ALDH3A2, ALDH3B2,
ALDH4A1, ALDH5A1, ALDH6A1, ALDH8A1, ALDH9A1, ALDOA, ALDOB, ALDOC, ALG1, ALG10, ALG10B, ALG11, ALG13, ALG2, ALG3, ALG5, ALG6, ALG8, ALK, ALKBH7, ALKBH8, ALLC, ALMS1, ALOX12, ALOX15B,
ALOX5, ALOXE3, ALPG, ALPI, ALPK1, ALPK2, ALPK3, ALPL, ALPP, ALS2, ALS2CL, ALX1, ALX4, AMACR, AMBN, AMBRA1, AMD1, AMDHD1, AMDHD2, AMER1, AMER2, AMER3, AMFR, AMHR2, AMIGO2,
AMMECR1L, AMOT, AMOTL1, AMOTL2, AMPD1, AMPD3, AMPH, AMY2A, AMY2B, ANAPC1, ANAPC2, ANAPC4, ANAPC5, ANGEL1, ANGEL2, ANGPT1, ANGPT2, ANGPT4, ANGPTL1, ANGPTL2, ANGPTL3, ANGPTL5, ANK1, ANK2, ANK3,
ANKAR, ANKEF1, ANKFN1, ANKFY1, ANKH, ANKHD1, ANKIB1, ANKK1, ANKLE2, ANKMY1, ANKMY2, ANKRD1, ANKRD10, ANKRD11, ANKRD12, ANKRD13A, ANKRD13B, ANKRD13C, ANKRD13D, ANKRD17, ANKRD18A, ANKRD18B, ANKRD24, ANKRD26, ANKRD27,
ANKRD28, ANKRD30A, ANKRD30B, ANKRD31, ANKRD34A, ANKRD34B, ANKRD35, ANKRD36, ANKRD36C, ANKRD40, ANKRD44, ANKRD50, ANKRD52, ANKRD53, ANKRD55, ANKRD6, ANKRD62, ANKRD7, ANKS1A, ANKS1B, ANKS3, ANKS4B, ANKS6, ANKZF1, ANLN,
ANO1, ANO10, ANO2, ANO3, ANO4, ANO5, ANO6, ANO7, ANO8, ANO9, ANOS1, ANP32E, ANPEP, ANTXR1, ANTXR2, ANXA1, ANXA10, ANXA11, ANXA3, ANXA4, ANXA5, ANXA6, ANXA7, AOAH, AOC1,
AOC2, AOC3, AOPEP, AOX1, AP1AR, AP1B1, AP1G1, AP1G2, AP1M1, AP1M2, AP2A1, AP2A2, AP2B1, AP2M1, AP3B1, AP3B2, AP3D1, AP3M1, AP3M2, AP4B1, AP4E1, AP4M1, AP5M1, APAF1, APBA1,
APBA2, APBB1, APBB1IP, APBB2, APBB3, APC, APC2, APCDD1, APCDD1L, APCS, APEH, APEX1, APEX2, API5, APLF, APLNR, APLP1, APLP2, APMAP, APOA4, APOB, APOBEC1, APOBEC3D, APOBEC3F, APOBEC4,
APOBR, APOC2, APOD, APOH, APOL1, APOL5, APP, APPBP2, APPL1, APPL2, APRG1, AQP10, AQP2, AQP4, AQP7, AQP9, AQR, AR, ARAF, ARAP1, ARAP2, ARAP3, ARB2A, ARC, ARCN1,
AREL1, ARF1, ARFGAP2, ARFGAP3, ARFGEF1, ARFGEF2, ARFGEF3, ARFIP1, ARFIP2, ARG1, ARGFX, ARHGAP10, ARHGAP11A, ARHGAP12, ARHGAP15, ARHGAP17, ARHGAP18, ARHGAP19, ARHGAP20, ARHGAP22, ARHGAP24, ARHGAP25, ARHGAP26, ARHGAP27, ARHGAP28,
ARHGAP29, ARHGAP30, ARHGAP31, ARHGAP32, ARHGAP33, ARHGAP35, ARHGAP4, ARHGAP44, ARHGAP45, ARHGAP5, ARHGAP6, ARHGAP8, ARHGDIB, ARHGEF1, ARHGEF10, ARHGEF10L, ARHGEF11, ARHGEF12, ARHGEF15, ARHGEF17, ARHGEF18, ARHGEF2, ARHGEF25, ARHGEF26, ARHGEF28,
ARHGEF3, ARHGEF33, ARHGEF37, ARHGEF38, ARHGEF39, ARHGEF4, ARHGEF40, ARHGEF5, ARHGEF6, ARHGEF7, ARHGEF9, ARID1B, ARID2, ARID3A, ARID3C, ARID4A, ARID4B, ARID5A, ARID5B, ARIH1, ARIH2, ARL13B, ARMC12, ARMC2, ARMC3,
ARMC5, ARMC6, ARMC8, ARMC9, ARMCX1, ARMCX2, ARMCX3, ARMCX5, ARMH3, ARMH4, ARNT, ARNT2, ARPC1A, ARPP21, ARRB1, ARRDC3, ARSB, ARSD, ARSF, ARSG, ARSH, ARSI, ARSJ, ARSK, ART3,
ART4, ARV1, ARVCF, ASAH1, ASAH2, ASAP1, ASAP2, ASAP3, ASB11, ASB12, ASB15, ASB17, ASB2, ASB3, ASB4, ASB5, ASB6, ASB7, ASCC2, ASCC3, ASCL4, ASH1L, ASH2L, ASIC1, ASIC2,
ASIC3, ASIC4, ASIC5, ASL, ASMTL, ASNS, ASNSD1, ASPA, ASPH, ASPM, ASPN, ASPRV1, ASPSCR1, ASS1, ASTE1, ASTL, ASTN1, ASTN2, ASXL1, ASXL2, ASXL3, ASZ1, ATAD1, ATAD2, ATAD2B,
ATAD3A, ATAD5, ATCAY, ATE1, ATF2, ATF6, ATF7IP, ATF7IP2, ATG10, ATG13, ATG14, ATG16L1, ATG2A, ATG2B, ATG3, ATG4A, ATG4B, ATG4C, ATG4D, ATG7, ATG9A, ATIC, ATL1, ATL2, ATL3,
ATM, ATN1, ATOH1, ATOSA, ATOSB, ATP10A, ATP10B, ATP10D, ATP11A, ATP11B, ATP11C, ATP12A, ATP13A1, ATP13A2, ATP13A3, ATP13A4, ATP13A5, ATP1A1, ATP1A2, ATP1A3, ATP1A4, ATP1B4, ATP2A1, ATP2A2, ATP2A3,
ATP2B1, ATP2B2, ATP2B3, ATP2B4, ATP2C1, ATP2C2, ATP4A, ATP5F1A, ATP5F1B, ATP5F1C, ATP6AP1, ATP6AP1L, ATP6V0A1, ATP6V0A2, ATP6V0A4, ATP6V0D1, ATP6V0D2, ATP6V1A, ATP6V1B1, ATP6V1B2, ATP6V1C1, ATP6V1D, ATP6V1E1, ATP6V1H, ATP7A,
ATP7B, ATP8A1, ATP8A2, ATP8B1, ATP8B2, ATP8B3, ATP8B4, ATP9A, ATP9B, ATPSCKMT, ATR, ATRIP, ATRN, ATRNL1, ATRX, ATXN1, ATXN10, ATXN1L, ATXN2, ATXN2L, ATXN3, ATXN3L, ATXN7, ATXN7L1, ATXN7L2,
AUH, AURKC, AUTS2, AVEN, AVIL, AVL9, AVPR1A, AVPR1B, AVPR2, AWAT2, AXDND1, AXIN1, AXIN2, AXL, AZGP1, B2M, B3GALNT1, B3GALNT2, B3GALT1, B3GALT2, B3GALT4, B3GALT5, B3GAT1, B3GLCT, B3GNT1,
B3GNT2, B3GNT3, B3GNT4, B3GNT6, B3GNT7, B3GNT8, B4GALNT1, B4GALNT2, B4GALNT3, B4GALNT4, B4GALT2, B4GALT3, B4GALT5, B4GALT6, B4GALT7, BAAT, BABAM2, BACE1, BACE2, BACH1, BACH2, BAG3, BAG5, BAG6, BAHD1,
BAIAP2, BAIAP2L1, BAIAP2L2, BAIAP3, BAMBI, BANK1, BANP, BAP1, BARD1, BARHL1, BARHL2, BARX2, BAZ1A, BAZ1B, BAZ2A, BAZ2B, BBOF1, BBOX1, BBS1, BBS10, BBS12, BBS2, BBS4, BBS5, BBS7,
BBS9, BBX, BCAM, BCAN, BCAP29, BCAR1, BCAR3, BCAS1, BCAS2, BCAS3, BCAT1, BCCIP, BCDIN3D, BCHE, BCKDHA, BCKDHB, BCL10, BCL11A, BCL11B, BCL3, BCL6, BCL7A, BCL9, BCLAF1, BCLAF3,
BCO1, BCOR, BCORL1, BCR, BDH2, BDKRB1, BDKRB2, BDNF, BDP1, BEND2, BEND3, BEND4, BEND7, BEST1, BEST2, BEST3, BFSP1, BFSP2, BGN, BHLHE40, BHMT, BHMT2, BICC1, BICD1, BICD2,
BICDL1, BICDL2, BICRA, BICRAL, BIN1, BIN2, BIRC2, BIRC3, BIRC6, BIRC8, BIVM, BLK, BLM, BLMH, BLOC1S2, BLTP1, BLTP2, BLTP3A, BLTP3B, BLVRA, BLZF1, BMAL1, BMAL2, BMI1, BMP1,
BMP10, BMP15, BMP2, BMP2K, BMP3, BMP4, BMP5, BMP6, BMP7, BMPER, BMPR1A, BMPR1B, BMPR2, BMS1, BMX, BNC1, BNC2, BNIP1, BNIP5, BNIPL, BOC, BOD1L1, BOLA1, BOLL, BORA,
BPHL, BPI, BPIFA3, BPIFB1, BPIFB2, BPIFB3, BPIFB4, BPIFB6, BPIFC, BPTF, BRAF, BRAP, BRAT1, BRCA1, BRCA2, BRCC3, BRD1, BRD10, BRD2, BRD3, BRD4, BRD7, BRD8, BRD9, BRDT,
BRF1, BRINP1, BRINP2, BRINP3, BRIP1, BRPF1, BRPF3, BRS3, BRSK1, BRSK2, BRWD1, BRWD3, BSCL2, BSDC1, BSG, BSN, BTAF1, BTBD1, BTBD10, BTBD3, BTBD7, BTBD8, BTBD9, BTD, BTG3,
BTK, BTN1A1, BTN2A1, BTN2A2, BTN3A1, BTN3A2, BTN3A3, BTNL2, BTNL3, BTNL8, BTRC, BUB1, BUB1B, BUB3, BUD13, C10orf120, C10orf71, C10orf88, C10orf90, C11orf16, C11orf24, C11orf87, C12orf42, C12orf56, C14orf39,
C16orf46, C16orf78, C16orf89, C16orf96, C18orf54, C19orf18, C19orf44, C19orf47, C1GALT1C1, C1orf116, C1orf50, C1orf74, C1orf87, C1orf94, C1QC, C1QL3, C1QTNF1, C1QTNF2, C1QTNF3, C1QTNF7, C1R, C1RL, C1S, C2, C20orf96,
C22orf31, C22orf42, C2CD2, C2CD2L, C2CD3, C2CD5, C2orf42, C2orf78, C3, C3AR1, C3orf38, C3orf70, C4BPA, C5, C5AR1, C5AR2, C5orf22, C5orf34, C6, C6orf118, C6orf136, C6orf58, C6orf89, C7, C7orf25,
C7orf33, C7orf57, C8A, C8B, C8orf33, C8orf34, C8orf76, C9, C9orf43, C9orf50, C9orf72, CA10, CA11, CA12, CA14, CA3, CA6, CA9, CAB39, CAB39L, CABIN1, CABLES1, CABP4, CABS1, CABYR,
CACHD1, CACNA1A, CACNA1B, CACNA1C, CACNA1D, CACNA1E, CACNA1F, CACNA1G, CACNA1H, CACNA1I, CACNA1S, CACNA2D1, CACNA2D2, CACNA2D3, CACNA2D4, CACNB1, CACNB2, CACNB4, CACNG2, CACNG3, CACNG4, CACNG5, CACNG6, CACNG7, CACTIN,
CAD, CADM1, CADM2, CADM3, CADPS, CADPS2, CAGE1, CALB2, CALCOCO1, CALCOCO2, CALCR, CALCRL, CALD1, CALHM1, CALML5, CALN1, CALR3, CAMK1D, CAMK1G, CAMK2A, CAMK2D, CAMK2G, CAMK4, CAMKK2, CAMKV,
CAMSAP1, CAMSAP2, CAMSAP3, CAMTA1, CAMTA2, CAND1, CAND2, CANX, CAP2, CAPG, CAPN1, CAPN10, CAPN11, CAPN12, CAPN13, CAPN15, CAPN2, CAPN3, CAPN5, CAPN6, CAPN7, CAPN9, CAPRIN1, CAPRIN2, CAPS2,
CAPZA2, CAPZA3, CARD10, CARD11, CARD14, CARD6, CARD9, CARF, CARM1, CARMIL1, CARMIL2, CARMIL3, CARNMT1, CARS1, CARS2, CASD1, CASK, CASKIN1, CASKIN2, CASP10, CASP14, CASP2, CASP4, CASP5, CASP7,
CASP8, CASP9, CASQ2, CASR, CASS4, CAST, CASZ1, CAT, CATIP, CATSPER1, CATSPER3, CATSPER4, CATSPERB, CATSPERD, CATSPERE, CATSPERG, CATSPERT, CAVIN1, CAVIN2, CAVIN4, CBARP, CBFA2T2, CBFA2T3, CBFB, CBL,
CBLB, CBLL1, CBLL2, CBLN4, CBS, CBX2, CBX3, CBX4, CBY2, CC2D1A, CC2D1B, CC2D2A, CCAR1, CCAR2, CCBE1, CCDC102A, CCDC102B, CCDC110, CCDC112, CCDC116, CCDC117, CCDC120, CCDC121, CCDC125, CCDC13,
CCDC136, CCDC137, CCDC138, CCDC14, CCDC141, CCDC142, CCDC144A, CCDC146, CCDC148, CCDC15, CCDC150, CCDC157, CCDC158, CCDC160, CCDC170, CCDC171, CCDC172, CCDC174, CCDC175, CCDC178, CCDC18, CCDC180, CCDC181, CCDC185, CCDC186,
CCDC190, CCDC191, CCDC22, CCDC27, CCDC3, CCDC30, CCDC33, CCDC38, CCDC39, CCDC40, CCDC47, CCDC50, CCDC51, CCDC57, CCDC6, CCDC60, CCDC62, CCDC63, CCDC66, CCDC68, CCDC7, CCDC71, CCDC73, CCDC74A, CCDC77,
CCDC8, CCDC80, CCDC81, CCDC82, CCDC83, CCDC85A, CCDC87, CCDC88A, CCDC88B, CCDC88C, CCDC9, CCDC90B, CCDC91, CCDC93, CCDC97, CCDC9B, CCER1, CCHCR1, CCIN, CCKAR, CCKBR, CCM2, CCM2L, CCN1, CCN2,
CCN3, CCN4, CCN5, CCNA1, CCNB1IP1, CCNB2, CCNB3, CCND1, CCND2, CCND3, CCNE2, CCNF, CCNG1, CCNH, CCNI, CCNJ, CCNJL, CCNK, CCNL1, CCNT1, CCNT2, CCP110, CCPG1, CCR1, CCR3,
CCR4, CCR5, CCR6, CCR9, CCSER1, CCSER2, CCT2, CCT3, CCT4, CCT5, CCT6A, CCT6B, CCT7, CCT8, CCT8L2, CD101, CD109, CD163, CD163L1, CD180, CD19, CD1A, CD1B, CD1C, CD1D,
CD1E, CD2, CD200, CD200R1, CD200R1L, CD209, CD22, CD226, CD248, CD276, CD28, CD2AP, CD2BP2, CD300C, CD300E, CD300LF, CD300LG, CD33, CD37, CD4, CD44, CD46, CD47, CD48, CD53,
CD55, CD58, CD5L, CD6, CD70, CD80, CD84, CD86, CD93, CD96, CD99L2, CDAN1, CDC14A, CDC16, CDC20, CDC20B, CDC23, CDC25A, CDC25B, CDC25C, CDC27, CDC37, CDC40, CDC42BPA, CDC42BPB,
CDC42BPG, CDC42EP1, CDC42EP3, CDC45, CDC50A, CDC5L, CDC6, CDC7, CDC73, CDCA2, CDCA7, CDCA7L, CDCP1, CDCP2, CDH1, CDH10, CDH11, CDH12, CDH15, CDH16, CDH17, CDH18, CDH19, CDH2, CDH20,
CDH22, CDH23, CDH24, CDH26, CDH3, CDH4, CDH5, CDH6, CDH7, CDH8, CDH9, CDHR1, CDHR2, CDHR3, CDHR5, CDK10, CDK11B, CDK12, CDK13, CDK14, CDK15, CDK16, CDK17, CDK19, CDK2,
CDK4, CDK5RAP1, CDK5RAP2, CDK5RAP3, CDK8, CDKAL1, CDKL2, CDKL3, CDKL5, CDKN1A, CDKN2A, CDO1, CDON, CDR1, CDR2, CDS1, CDS2, CDX4, CDYL, CDYL2, CEACAM19, CEACAM21, CEACAM3, CEACAM4, CEACAM5,
CEACAM6, CEACAM7, CEACAM8, CEBPZ, CECR2, CELF1, CELF2, CELF3, CELF4, CELF6, CELSR1, CELSR2, CELSR3, CEMIP, CEMIP2, CENPB, CENPC, CENPE, CENPF, CENPI, CENPN, CENPP, CENPQ, CENPT, CENPU,
CEP104, CEP112, CEP120, CEP126, CEP128, CEP131, CEP135, CEP152, CEP162, CEP164, CEP170, CEP170B, CEP192, CEP250, CEP290, CEP295, CEP350, CEP41, CEP44, CEP63, CEP68, CEP70, CEP72, CEP76, CEP78,
CEP83, CEP85, CEP85L, CEP89, CEP95, CEP97, CER1, CERCAM, CERK, CERKL, CERS2, CERS3, CERS6, CERT1, CES1, CES2, CES3, CES5A, CETN1, CETP, CFAP100, CFAP107, CFAP161, CFAP184, CFAP206,
CFAP20DC, CFAP210, CFAP221, CFAP251, CFAP36, CFAP43, CFAP44, CFAP45, CFAP46, CFAP47, CFAP52, CFAP53, CFAP54, CFAP57, CFAP58, CFAP61, CFAP65, CFAP69, CFAP70, CFAP74, CFAP77, CFAP90, CFAP91, CFAP97, CFB,
CFH, CFHR2, CFHR3, CFHR4, CFHR5, CFI, CFP, CFTR, CGAS, CGN, CGNL1, CGREF1, CHAC2, CHAD, CHAF1A, CHAF1B, CHAMP1, CHAT, CHD1, CHD2, CHD3, CHD4, CHD5, CHD6, CHD7,
CHD8, CHDH, CHEK1, CHEK2, CHERP, CHFR, CHGA, CHGB, CHI3L1, CHI3L2, CHIA, CHID1, CHKA, CHL1, CHM, CHML, CHN1, CHN2, CHODL, CHORDC1, CHPF, CHPF2, CHRD, CHRDL1, CHRDL2,
CHRM2, CHRM3, CHRM4, CHRM5, CHRNA1, CHRNA10, CHRNA2, CHRNA3, CHRNA4, CHRNA5, CHRNA6, CHRNA9, CHRNB2, CHRNB3, CHRNB4, CHRND, CHRNG, CHST1, CHST10, CHST11, CHST15, CHST2, CHST3, CHST4, CHST5,
CHST6, CHST8, CHST9, CHSY1, CHSY3, CHTF18, CHTOP, CHUK, CIART, CIB3, CIBAR2, CIC, CIITA, CILK1, CILP, CILP2, CIMAP3, CIMIP2A, CIMIP4, CIP2A, CIPC, CIROZ, CIRSR, CIT, CIZ1,
CKAP2, CKAP2L, CKAP4, CKAP5, CKM, CKMT2, CLASP1, CLASP2, CLASRP, CLCA1, CLCA2, CLCA4, CLCC1, CLCN1, CLCN2, CLCN3, CLCN4, CLCN5, CLCN6, CLDN10, CLDN12, CLDN16, CLDN17, CLDN18, CLDN25,
CLDN8, CLDN9, CLDND1, CLEC12A, CLEC14A, CLEC16A, CLEC1A, CLEC2D, CLEC3A, CLEC4C, CLEC4D, CLEC4F, CLEC7A, CLEC9A, CLGN, CLHC1, CLIC2, CLIC6, CLINT1, CLIP1, CLIP2, CLIP3, CLIP4, CLK1, CLK2,
CLK3, CLK4, CLMN, CLMP, CLN5, CLN8, CLOCK, CLPB, CLPTM1, CLPTM1L, CLPX, CLSPN, CLSTN1, CLSTN2, CLSTN3, CLTC, CLTCL1, CLUH, CLUL1, CLVS1, CLVS2, CLXN, CLYBL, CMAS, CMBL,
CMIP, CMKLR1, CMKLR2, CMSS1, CMTM1, CMTR1, CMTR2, CMYA5, CNBD1, CNBD2, CNDP1, CNDP2, CNGA1, CNGA2, CNGA3, CNGA4, CNGB1, CNGB3, CNIH3, CNKSR1, CNKSR2, CNKSR3, CNMD, CNN1, CNNM1,
CNNM2, CNNM3, CNNM4, CNOT1, CNOT10, CNOT11, CNOT12, CNOT2, CNOT3, CNOT4, CNOT6, CNOT6L, CNPPD1, CNR1, CNST, CNTLN, CNTN1, CNTN2, CNTN3, CNTN4, CNTN5, CNTN6, CNTNAP1, CNTNAP2, CNTNAP3,
CNTNAP4, CNTNAP5, CNTRL, CNTROB, COASY, COBL, COBLL1, COCH, COG1, COG2, COG3, COG4, COG5, COG6, COG7, COIL, COL10A1, COL11A1, COL11A2, COL12A1, COL13A1, COL14A1, COL15A1, COL16A1, COL17A1,
COL18A1, COL19A1, COL1A1, COL1A2, COL20A1, COL21A1, COL22A1, COL23A1, COL24A1, COL25A1, COL27A1, COL28A1, COL2A1, COL3A1, COL4A1, COL4A2, COL4A3, COL4A4, COL4A5, COL4A6, COL5A1, COL5A2, COL5A3, COL6A1, COL6A2,
COL6A3, COL6A5, COL6A6, COL7A1, COL8A1, COL8A2, COL9A1, COL9A2, COL9A3, COLEC11, COLEC12, COLGALT2, COMMD2, COMMD5, COMP, COP1, COPA, COPB1, COPB2, COPG1, COPS2, COPS4, COQ6, COQ8A, COQ8B,
COQ9, CORIN, CORO1B, CORO1C, CORO2A, CORO2B, CORO7, COX10, COX18, CP, CPA1, CPA4, CPA5, CPA6, CPAMD8, CPAP, CPB1, CPB2, CPD, CPE, CPEB1, CPEB2, CPEB3, CPEB4, CPED1,
CPLANE1, CPLX4, CPN1, CPN2, CPNE1, CPNE2, CPNE3, CPNE4, CPNE6, CPNE7, CPNE8, CPNE9, CPO, CPOX, CPPED1, CPQ, CPS1, CPSF1, CPSF2, CPSF3, CPSF4, CPSF6, CPSF7, CPT1A, CPT1B,
CPT1C, CPT2, CPVL, CPXCR1, CPXM1, CPXM2, CPZ, CR1, CR1L, CR2, CRABP2, CRACD, CRACDL, CRACR2A, CRAMP1, CRAT, CRB1, CRB2, CRBN, CREB3, CREB3L1, CREB3L2, CREB3L3, CREB3L4, CREB5,
CREBBP, CREBRF, CREG2, CRELD1, CREM, CRHBP, CRHR1, CRHR2, CRIM1, CRIP3, CRIPAK, CRISP1, CRISP3, CRISPLD1, CRISPLD2, CRKL, CRLF3, CRMP1, CRNKL1, CRNN, CROCC, CROT, CRPPA, CRTAC1, CRTAM,
CRTC1, CRTC2, CRTC3, CRX, CRY1, CRYBA4, CRYBB1, CRYBG1, CRYBG2, CRYBG3, CRYL1, CS, CSDE1, CSE1L, CSF1, CSF1R, CSF2RA, CSF2RB, CSF3R, CSGALNACT1, CSGALNACT2, CSK, CSMD1, CSMD2, CSMD3,
CSN2, CSN3, CSNK1A1, CSNK1A1L, CSNK1D, CSNK1E, CSNK1G2, CSNK1G3, CSNK2A1, CSNK2A2, CSPG4, CSPG5, CSPP1, CSRNP1, CSRNP2, CSRNP3, CSTF1, CSTF2T, CSTF3, CT45A5, CTAG2, CTAGE1, CTBP1, CTBP2, CTBS,
CTC1, CTCF, CTCFL, CTDP1, CTDSP2, CTDSPL2, CTH, CTHRC1, CTIF, CTNNA1, CTNNA2, CTNNA3, CTNNAL1, CTNNB1, CTNNBL1, CTNND1, CTNND2, CTNS, CTPS1, CTPS2, CTR9, CTSA, CTSB, CTSC, CTSF,
CTSG, CTSL, CTSO, CTSS, CTSV, CTTN, CTTNBP2, CTTNBP2NL, CTU2, CUBN, CUL1, CUL2, CUL3, CUL4A, CUL4B, CUL5, CUL7, CUL9, CUTC, CUX1, CUX2, CUZD1, CWC22, CWC25, CWC27,
CWF19L1, CWF19L2, CWH43, CX3CR1, CXCL12, CXCR1, CXCR2, CXCR4, CXCR5, CXorf58, CXorf65, CXorf66, CXXC1, CXXC5, CYB5R4, CYBC1, CYC1, CYFIP1, CYFIP2, CYLC1, CYLC2, CYLD, CYP11A1, CYP11B1, CYP11B2,
CYP19A1, CYP1A1, CYP1A2, CYP1B1, CYP20A1, CYP21A2, CYP24A1, CYP26A1, CYP26B1, CYP27A1, CYP27B1, CYP2A13, CYP2A6, CYP2A7, CYP2B6, CYP2C18, CYP2C19, CYP2C9, CYP2D6, CYP2E1, CYP2J2, CYP2R1, CYP2S1, CYP2W1, CYP39A1,
CYP3A4, CYP3A43, CYP3A5, CYP3A7, CYP46A1, CYP4A11, CYP4A22, CYP4B1, CYP4F11, CYP4F12, CYP4F2, CYP4F22, CYP4V2, CYP4X1, CYP4Z1, CYP51A1, CYP7A1, CYP7B1, CYP8B1, CYRIB, CYSLTR1, CYSLTR2, CYTH1, CYTH2, CYTH3,
CYTIP, CYTL1, D2HGDH, D6REZ9, DAAM1, DAAM2, DAB1, DAB2, DAB2IP, DACH1, DACH2, DACT1, DAG1, DAGLA, DAGLB, DALRD3, DAO, DAP3, DAPK1, DAPK3, DARS1, DARS2, DAW1, DAXX, DBF4B,
DBH, DBN1, DBR1, DCAF11, DCAF12, DCAF12L1, DCAF12L2, DCAF13, DCAF15, DCAF17, DCAF4, DCAF4L1, DCAF4L2, DCAF5, DCAF6, DCAF7, DCAF8, DCAF8L1, DCBLD2, DCC, DCDC1, DCDC2, DCHS1, DCHS2, DCLK1,
DCLK2, DCLK3, DCLRE1A, DCLRE1B, DCLRE1C, DCN, DCP1B, DCP2, DCPH1, DCPS, DCST1, DCST2, DCSTAMP, DCT, DCTD, DCTN1, DCTN4, DCUN1D4, DCX, DDB1, DDC, DDHD1, DDHD2, DDI1, DDI2,
DDIAS, DDIT4L, DDO, DDR1, DDR2, DDX1, DDX10, DDX11, DDX17, DDX18, DDX20, DDX21, DDX23, DDX24, DDX27, DDX28, DDX31, DDX39B, DDX3X, DDX4, DDX41, DDX42, DDX43, DDX46, DDX47,
DDX49, DDX5, DDX50, DDX53, DDX54, DDX55, DDX56, DDX59, DDX60, DDX60L, DEAF1, DECR1, DECR2, DEF6, DEFB112, DEFB116, DEFB119, DEFB125, DEGS1, DELE1, DENND11, DENND1A, DENND1B, DENND1C, DENND2A,
DENND2B, DENND2C, DENND2D, DENND3, DENND4A, DENND4B, DENND4C, DENND5A, DENND5B, DENND6A, DEPDC1, DEPDC1B, DEPDC4, DEPDC5, DEPDC7, DES, DESI2, DET1, DEUP1, DGAT1, DGAT2, DGAT2L6, DGCR2, DGCR8, DGKA,
DGKB, DGKD, DGKE, DGKG, DGKH, DGKI, DGKZ, DGLUCY, DHCR7, DHDDS, DHFR2, DHODH, DHRS1, DHRS2, DHRS9, DHTKD1, DHX15, DHX16, DHX29, DHX30, DHX32, DHX34, DHX35, DHX36, DHX37,
DHX38, DHX40, DHX57, DHX58, DHX8, DHX9, DIAPH1, DIAPH2, DIAPH3, DICER1, DIDO1, DIO3, DIP2A, DIP2B, DIP2C, DIPK2A, DIRAS1, DIRAS2, DIRAS3, DIS3, DIS3L, DIS3L2, DISC1, DISP1, DISP2,
DISP3, DIXDC1, DKC1, DKK1, DKK2, DKK3, DKK4, DLC1, DLD, DLEC1, DLG1, DLG2, DLG3, DLG4, DLG5, DLGAP1, DLGAP3, DLGAP4, DLGAP5, DLK1, DLL1, DLL3, DLST, DLX5, DLX6,
DMAC2, DMAP1, DMBT1, DMBX1, DMC1, DMD, DMGDH, DMKN, DMP1, DMPK, DMRT2, DMRT3, DMRTA1, DMTF1, DMTN, DMXL1, DMXL2, DNA2, DNAAF1, DNAAF11, DNAAF2, DNAAF5, DNAAF8, DNAAF9, DNAH1,
DNAH10, DNAH11, DNAH12, DNAH14, DNAH17, DNAH2, DNAH3, DNAH5, DNAH6, DNAH7, DNAH8, DNAH9, DNAI1, DNAI2, DNAI3, DNAI4, DNAI7, DNAJA1, DNAJA3, DNAJA4, DNAJB1, DNAJB11, DNAJB2, DNAJB4, DNAJB5,
DNAJB8, DNAJB9, DNAJC1, DNAJC10, DNAJC11, DNAJC13, DNAJC14, DNAJC16, DNAJC18, DNAJC2, DNAJC21, DNAJC24, DNAJC28, DNAJC3, DNAJC5B, DNAJC6, DNASE2B, DNER, DNHD1, DNM1, DNM1L, DNM2, DNM3, DNMBP, DNMT1,
DNMT3A, DNMT3B, DNPEP, DNTT, DNTTIP2, DOC2A, DOCK10, DOCK11, DOCK2, DOCK3, DOCK4, DOCK5, DOCK6, DOCK7, DOCK8, DOCK9, DOK1, DOK2, DOK3, DOK5, DOK6, DOLK, DONSON, DOP1A, DOP1B,
DORIP1, DOT1L, DPAGT1, DPEP1, DPEP2, DPEP3, DPF1, DPF2, DPF3, DPH1, DPH2, DPH5, DPP10, DPP3, DPP4, DPP6, DPP7, DPP8, DPPA4, DPY19L1, DPY19L2, DPY19L3, DPY19L4, DPYD, DPYS,
DPYSL2, DPYSL3, DPYSL4, DPYSL5, DQX1, DRAXIN, DRC1, DRC10, DRC11, DRC2, DRC4, DRC5, DRC7, DRC9, DRD1, DRD2, DRD3, DRD5, DROSHA, DRP2, DSC1, DSC2, DSC3, DSCAM, DSCAML1,
DSE, DSEL, DSG1, DSG2, DSG3, DSG4, DSP, DSPP, DST, DSTYK, DTHD1, DTL, DTNA, DTNB, DTX1, DTX3L, DTX4, DUOX1, DUOX2, DUS3L, DUSP1, DUSP10, DUSP16, DUSP19, DUSP21,
DUSP22, DUSP29, DUSP4, DUSP5, DUSP6, DUSP8, DVL1, DVL2, DVL3, DYM, DYNC1H1, DYNC1I1, DYNC1I2, DYNC2H1, DYNC2I1, DYNC2LI1, DYNLT2B, DYRK1A, DYRK1B, DYRK2, DYRK3, DYSF, DYTN, DZANK1, DZIP1,
DZIP1L, DZIP3, E2F7, E2F8, E4F1, E7EVK2, EAPP, EBF1, EBF2, EBF3, EBF4, EBNA1BP2, EBPL, ECD, ECE1, ECE2, ECEL1, ECHDC1, ECI2, ECM1, ECM2, ECPAS, ECT2, ECT2L, EDA,
EDARADD, EDC4, EDEM1, EDEM2, EDEM3, EDIL3, EDN3, EDNRA, EDNRB, EDRF1, EEA1, EEF1A1, EEF1A2, EEF1AKMT1, EEF1B2, EEF1D, EEF1G, EEF2, EEF2K, EEF2KMT, EEFSEC, EEIG1, EEPD1, EFCAB11, EFCAB12,
EFCAB13, EFCAB14, EFCAB3, EFCAB5, EFCAB6, EFCAB7, EFEMP1, EFEMP2, EFHB, EFHC1, EFHC2, EFL1, EFNB1, EFNB2, EFR3A, EFS, EFTUD2, EGF, EGFL6, EGFLAM, EGFR, EGLN1, EGLN2, EGR1, EGR2,
EGR3, EHBP1, EHBP1L1, EHD1, EHD2, EHD3, EHD4, EHF, EHHADH, EHMT1, EHMT2, EI24, EID3, EIF2A, EIF2AK1, EIF2AK2, EIF2AK3, EIF2AK4, EIF2B1, EIF2B5, EIF2D, EIF2S3, EIF3A, EIF3B, EIF3D,
EIF3E, EIF3H, EIF3I, EIF3L, EIF3M, EIF4A1, EIF4A2, EIF4B, EIF4E2, EIF4ENIF1, EIF4G1, EIF4G2, EIF4G3, EIF5, EIF5A, EIF5B, EIPR1, ELAC2, ELAPOR1, ELAPOR2, ELAVL1, ELAVL2, ELAVL4, ELF3, ELF4

Gene set: Carcinoma
